# small ribosomal subunit rRNA binding

Organism: Caenorhabditis elegans
Source: Gene Ontology annotations
Aspect: molecular function
Evidence codes: IBA biological aspect of ancestor

Binding to small ribosomal subunit RNA (SSU rRNA), a constituent of the small ribosomal subunit. In S. cerevisiae, this is the 18S rRNA.

Genes annotated directly: enables, IBA (4):
- mrps-6 (Small ribosomal subunit protein bS6m)
- C34E10.10 (rRNA-processing protein UTP23 homolog)
- mrps-18A (28S ribosomal protein S18a, mitochondrial)
- mrps-18.C (28S ribosomal protein S18c, mitochondrial)

Identifier: GO:0070181
Synonyms: 18S rRNA binding; SSU rRNA binding
Parent terms: is a rRNA binding
